# Lsd1/2 complex

Organism: Homo sapiens
Source: Enrichr library Jensen COMPARTMENTS
Set type: proteins located in a subcellular compartment
Resource: http://compartments.jensenlab.org/

Genes (31):
ARSL, CD4, CD40LG, CD5, COL2A1, COMT, COX5A, CRLF1, DDX53, ELP1, EMB, ETV3, FMR1, GHRL, ITIH4, KDM1A, KDM1B, KRT9, MB, MLPH, NDUFAB1, PAOX, PYY, RANBP2, RCOR1,
SLC6A4, TCAP, TCOF1, TNFRSF25, TPR, XCL1
